# glucosylceramide biosynthetic process

Organism: Rattus norvegicus
Source: Gene Ontology annotations
Aspect: biological process
Evidence codes: IBA biological aspect of ancestor; IEA electronic annotation; ISO sequence orthology; ISS sequence or structural similarity

The chemical reactions and pathways resulting in the formation of glucosylceramides, any compound composed of a ceramide backbone covalently linked to a glucose. The glucose can be further elongated with the sequential addition of various carbohydrate units.

Genes annotated directly (2):
- Fa2h (fatty acid 2-hydroxylase): involved in, ISS; IEA; ISO
- Ugcg (UDP-glucose ceramide glucosyltransferase): involved in, ISS; IBA; IEA; ISO

Identifier: GO:0006679
Synonyms: glucosylceramide anabolism; glucosylceramide biosynthesis; glucosylceramide formation; glucosylceramide synthesis
Parent terms: is a glucosylceramide metabolic process; is a glycosphingolipid biosynthetic process; is a ceramide biosynthetic process
